Compound: furazolidone
Species: Homo sapiens
Database: DSigDB
Evidence: approved drug, PubChem bioassay activity

Targets (7):
- AR (androgen receptor): AR Potency (uM) 28.1796 uM
- CYP19A1 (cytochrome P450 family 19 subfamily A member 1): Potency 29.8493 uM
- ESR1 (estrogen receptor 1): Potency 0.1679 uM; Potency 0.8485 uM; Ratio Potency (uM) 1.10892 uM
- HCRTR1 (hypocretin receptor 1)
- NFE2L2 (NFE2 like bZIP transcription factor 2): Potency 14.9589 uM; Ratio Potency (uM) 16.7842 uM
- TDP1 (tyrosyl-DNA phosphodiesterase 1): Potency 12.9953 uM; Potency 14.581 uM
- TP53 (tumor protein p53): Potency 10.0 uM
